Transcription factor: ZNF449 (zinc finger protein 449)
Species: Homo sapiens
Database: ChEA3 tissue library, pancreas
Content: genes co-expressed with the factor in samples of this tissue

Co-expressed genes (300):
WDCP, IPO11, INTS2, MBLAC2, XPO1, NEDD1, ZMYM1, GTF3C3, PMS1, DCAF17, IPO8, LRPPRC, CUL4B, NKRF, MTREX, RPE, ATL2, RNGTT, DDX50, ORC3, POT1, METTL4, RECQL, NOC3L, IPO7,
RHOT1, IARS2, FXR1, ZNF184, CUL5, TAF5, WDR75, PHF6, HLTF, MAP3K7, IMMT, GEMIN5, ZNF146, ALKBH8, GABPA, GTF2E1, HSPA4, LTN1, MFN1, WDR36, GTF2A1, HMGN4, POLR1B, HEATR1, JADE3,
AIFM1, INTS13, USP28, NOL11, BBS10, TMEM81, LARP4, PDS5A, HPS3, G2E3, BIRC2, SCML2, ELOVL5, ERI2, ZFP69B, USP32, NUP133, ZFP1, LRRC40, PRMT3, XPOT, RP2, RMI1, ZNF569, ACTR2,
CCT4, TOPBP1, CDK19, OTUD6B, UBA3, ZNF182, TTC27, NPM1, ADAM17, MSH2, EIF3E, TRMT1L, RP11-562I5.1, RP3-468K18.6, CCDC117, RBAK, OSTCP1, CCT8, STRN, MTFR1, CKAP5, DNAJC13, RTTN, NUP160, RPA1,
ZNF75D, MTM1, RPL39, CCDC121, NDC1, TBCE, PDHX, GFM2, PPAT, HSDL2, COX15, SERBP1, G3BP1, AC069282.6, RRN3, CDC23, RP11-266L9.6, LARS1, SYNCRIP, MIOS, FKTN, FIGNL1, USP1, DLAT, FBXO45,
PAK2, ZMYM4, NUDCD1, MRPS27, VTA1, DNM1L, ZNF45, CAPZA1, UHMK1, LANCL1, SLC30A5, TAF4B, TRUB1, DCUN1D4, RYK, ALG10, UTP18, ABCE1, RP3-382I10.7, SMIM13, PHKA1, TRIP12, TRIM37, RPS6KC1, TDRKH,
CSE1L, TMEM123, NCBP2, DPY19L4, MARS2, TCEA1, CNOT6, DCAF6, CDC7, CCNB3, ANP32E, PIK3R4, RBBP9, MRPL35, SLC4A7, MTIF2, ZW10, NUP205, NRDC, PIKFYVE, LYPLA1, AGPS, NUP153, PARG, ZNF845,
ARK2N, NFYA, SLC5A3, EPRS1, DUXAP8, CPSF3, NEMP1, ANAPC1, INTS7, ARHGAP19, USP10, ERLIN1, CCT2, IL13RA1, EIF2S3, LIN9, PCYT1A, CYB5B, ZFYVE16, MBTPS2, RPAP3, PIK3CA, C18orf54, SHLD2, ZNF30,
PI4K2B, RP11-187C18.3, CEP57L1, NUP155, GID4, CHORDC1, PIGCP1, RIMOC1, C5orf22, PIGN, NOLC1, UTP14A, SLC38A2, INTS8, AMD1, HSPD1, ZNF177, TMEM135, ZFP69, ACTR3, TFAM, ADSS2, RP11-562I5.2, THAP12, CSNK2A1,
RAD54B, AP2B1, VPS26A, OGFRL1, TSR1, MRPS35, HAT1, FPGT, ANKRD40, AIDA, SLC25A1P5, TCP1, METAP1, CSNK1A1, RP11-611L7.2, SPAST, YWHAG, ABRAXAS2, HS2ST1, RAPGEF6, MCMBP, FBXO28, PSMD5, CBL, TMLHE,
FOXN2, GSPT1, OSBPL11, UBA2, ERCC6L, MTOR, ECT2, DCLRE1A, RAD17, TAF2, ZNF217, ANKIB1, GPSM2, AL022067.1, TTK, PKN2, AASDHPPT, CEP85, SET, ORC2, MSH6, WDR35, DESI2, YWHAQ, UTP15,
PRPS1, NXT2, IGLV5-52, MED1, MAK16, FAM81A, RARS1, RNF182, ZNF17, ADIPOR2, FAR1, DCAF1, LMBR1, XPO7, GMPS, RASSF8, ZNF879, ANKRD34B, KLHL12, DEPDC1, HAUS6, OLA1, DNA2, MRE11, RPL36A
